Gene list: glycosylphosphatidylinositol-mannosyltransferase I complex
Species: Homo sapiens
Database: Enrichr library Jensen COMPARTMENTS
Set type: proteins located in a subcellular compartment
Resource: http://compartments.jensenlab.org/

Genes (10):
MGAT4C SRD5A3 MPDU1 SERPINF2 CD59 PIGM PIGZ PIGV MT4 PIGB
